larval ventral pharyngeal gustatory receptor neuron VP1/VP2
Drosophila melanogaster, Alliance of Genome Resources curated wild-type expression

Gustatory receptor neuron of the larval ventral pharyngeal sense organ that co-expresses Gr33a, Gr66a and Gr68a (Choi et al., 2016). There are two of these cells on each side (Choi et al., 2016).

Identifier: FBbt:00047435
Parent terms: is a larval gustatory receptor neuron of the ventral pharyngeal sense organ

Genes expressed here (3):
- Gr33a (Gustatory receptor 33a): (third instar larval stage, in situ reporter) PMID:27486388; (third instar larval stage, in situ reporter) PMID:27555807
- Gr66a (Gustatory receptor 66a): (third instar larval stage, in situ reporter) PMID:27486388; (third instar larval stage, in situ reporter) PMID:27555807
- Gr68a (Gustatory receptor 68a): (third instar larval stage, in situ reporter) PMID:27486388
